Organism: Homo sapiens
Source: miEAA, NPInter mature

microRNAs (10):
- hsa-miR-199a-5p
- hsa-miR-223-3p
- hsa-miR-3129-5p
- hsa-miR-876-5p
- hsa-miR-135b-5p
- hsa-miR-184
- hsa-miR-3167
- hsa-miR-134-5p
- hsa-miR-532-3p
- hsa-miR-199b-5p

microRNA set: NONHSAG022846
